steroid 11-beta-monooxygenase activity
Canis lupus familiaris, Gene Ontology annotations

Catalysis of the reaction: a steroid + reduced adrenal ferredoxin + O2 = an 11-beta-hydroxysteroid + oxidized adrenal ferredoxin + H2O.

Identifier: GO:0004507
Synonyms: steroid 11-beta-hydroxylase activity
Parent terms: is a steroid hydroxylase activity; is a oxidoreductase activity, acting on paired donors, with incorporation or reduction of molecular oxygen, reduced iron-sulfur protein as one donor, and incorporation of one atom of oxygen
Aspect: molecular function
Evidence codes: IBA biological aspect of ancestor; IEA electronic annotation

Genes annotated directly (1):
- CYP11B1 (cytochrome P450 family 11 subfamily B member 1): enables, IEA; IBA
